Gene list: PMC4580625-pone.0138726.s006.xlsx-Immune Molecular modules-STAT1 Mod STAT1
Species: Homo sapiens
Database: Enrichr library Rummagene transcription factors
Study: PMC4580625
Set type: gene sets mined from supplementary tables of open-access papers
Resource: https://rummagene.com/

Genes (93):
ADAR ANKFY1 APOL1 APOL2 BATF2 BLZF1 CD274 CHMP5 CMPK2 DCAF11 DDX60 DHX58 DISC1 DTX3L EIF2AK2 EPSTI1 FAM8A1 FBXO6 FFAR2 FMR1 GBP1 GBP2 GBP3 GPBP1 GTPBP1
GTPBP2 HERC6 IFI35 IFI44 IFI44L IFIH1 IRF7 KPNB1 LYSMD2 MIA3 MICA MICB MNDA MX1 MX2 NAPA NBN NMI NT5C3A NTNG2 NUB1 OAS1 OAS2 OAS3 OASL
PANK2 PARP10 PARP12 PARP14 PARP9 PATL1 PHF11 PLSCR1 PML PSMB9 PSME1 PYHIN1 RAB8A RBCK1 RIGI SAMD9L SERPING1 SHISA5 SMCHD1 SP110 SPATS2L SRBD1 STAT1 STAT2 TAP1
TAP2 TDRD7 TMEM140 TNFSF10 TNFSF13B TOP1 TOR1B TRAFD1 TRANK1 TRIM21 TRIM69 UBE2L6 USP25 XAF1 XRN1 ZBP1 ZCCHC2 ZNFX1
